Gene list: cleavage furrow
Species: Homo sapiens
Database: Harmonizome dataset COMPARTMENTS Text-mining Protein Localization Evidence Scores
Description: In animal cells, the first sign of cleavage, or cytokinesis, is the appearance of a shallow groove in the cell surface near the old metaphase plate. A contractile ring containing actin and myosin is located just inside the plasma membrane at the location of the furrow. Ring contraction is associated with centripetal growth of the membrane that deepens the cleavage furrow and divides the cytoplasm of the two daughter cells. While the term 'cleavage furrow' was initially associated with animal cells, such a structure occurs in many other types of cells, including unicellular protists. (Gene Ontology, GO_0032154)
Set type: cellular component
Association: protein-cellular component associations from automated text-mining of biomedical literature
Measurement: association by text-mining

Genes (176):
ANLN, ECT2, RACGAP1, SEPTIN5, PLEKHG6, KIF23, AURKB, KIF20A, INCENP, KIF14, PSTPIP1, PLK1, RDX, KIF12, PRC1, MYL12A, CEP126, SEPTIN2, MSN, EZR, CDK1, KRT4, FMN1, RAB11FIP3, NUDC,
SEPTIN1, URB2, LIMA1, ARF6, ALKBH4, PITPNM1, DIAPH3, ARHGAP35, STARD9, TNFAIP1, KIF20B, CEP55, SMR3B, MASTL, MOB1B, SVIL, FSCN1, ARHGAP1, MYLK, SPIRE1, HMCN1, TUBA1A, NANOS1, KIF2B, MOB1A,
PTPN18, STRN4, SPIRE2, UNC45A, KLHL2, LIMK2, PPME1, IFT27, ITPR3, LIMK1, LCMT1, CSPP1, MIF4GD, ITPR1, MARK2, MELK, FYN, STK24, DES, KIF2C, IFT46, FSCN3, EXOC2, PFN2, FSCN2,
DCTN1, TUBD1, PPP1CC, PFN1, ALMS1, BAIAP2L1, BDP1, ACKR5, SKA3, WDR62, CAMLG, ARHGAP18, SH3PXD2A, STARD13, PTPA, KIF4A, EXOC7, PPP1R1A, TUBE1, LGALS13, RAB11FIP1, CDC42, KIFC3, IQGAP2, PI4KB,
VILL, B3GALT4, TMSB4X, CD2AP, SEPTIN3, PARD3, RAB21, SEPTIN7, NCBP1, GFAP, INSC, PKP4, RAC3, RAC1, PFN4, DDX4, ARVCF, FLNA, CENPS, WDR1, RND2, SPTBN2, MYO1A, MINK1, NUMA1,
CRMP1, SRI, CCNB1, RAB11A, ABL2, STK25, FMN2, KIF15, STIL, PLS1, DNM2, ODF2, EXOC5, SSH1, ARF4, OCA2, RTKN, RACK1, CLIP1, ARPC3, SPN, DCXR, AXIN1, CTNND2, DAZL,
PICALM, MYH9, SLC25A16, CETN1, MYO6, ARF5, PPP6C, PPP3CC, AMPH, VPS72, PPP5C, SERPINA4, PPP2CB, GYPE, SEPTIN6, KIF2A, CDC6, PPP3CB, PPEF1, HAX1, PPP3CA, CDH1, NUF2, MYH10, SRC,
PPP1CB
